# posterior neural tube

Organism: Danio rerio
Source: ZFIN single-gene phenotypes, by affected structure or process
Aspect: zebrafish anatomy

Posterior portion of the neural tube that gives rise to the hindbrain and spinal cord.

Genes whose perturbation gives this phenotype (6):
- poc1b (POC1 centriolar protein B): (cilium distended) WT + MO1-poc1b ZDB-PUB-091221-11; (cilium disorganized) WT + MO1-poc1b ZDB-PUB-091221-11
- cdh2 (cadherin 2, type 1, N-cadherin (neuronal)): (T-shaped) WT + MO1-cdh2 ZDB-PUB-071210-3
- birc5a (baculoviral IAP repeat containing 5a): (apoptotic) WT + MO1-birc5a ZDB-PUB-090330-14
- ift88 (intraflagellar transport 88 homolog): (cilium decreased amount) WT + MO1-ift88 ZDB-PUB-110613-39
- birc5b (baculoviral IAP repeat containing 5b): (apoptotic) WT + MO1-birc5b ZDB-PUB-090330-14
- itga5 (integrin subunit alpha 5): (decreased width) itga5<tbfe1/tbfe1> ZDB-PUB-200403-215

Further genes annotated to more specific terms (7):
- sox2 (SRY-box transcription factor 2)
- rsph9 (radial spoke head component 9)
- adgra2 (adhesion G protein-coupled receptor A2)
- trappc11 (trafficking protein particle complex subunit 11)
- glra4a (glycine receptor, alpha 4a)
- cdx4 (caudal type homeobox 4)
- brd2a (bromodomain containing 2a)

Identifier: ZFA:0007037
Parent terms: is a anatomical entity; is a portion of tissue; part of neural tube
Child terms with annotated genes: spinal cord neural tube (7); hindbrain neural tube (1)
